Organism: Rattus norvegicus
Source: miEAA, GO Annotations indirect mature

microRNAs (6):
rno-miR-543-5p, rno-miR-320-3p, rno-miR-290, rno-miR-1-3p, rno-miR-26b-5p, rno-miR-206-3p

microRNA set: positive regulation of calcineurin-NFAT signaling cascade (GO:0070886)
